WFDC13 (Homo sapiens): relations recorded in curated interaction databases

WFDC13 interacts with MEOX2 (BioGRID) [PMID 32296183]; SGTA (IntAct/BioGRID) [PMID 32296183].